Organism: Homo sapiens
Source: DSigDB
Evidence: text mining of abstracts

Genes named with it (1):
- KSR1 (kinase suppressor of ras 1): PMID 21381922, 21798771, 24486494, 23904636, 22281015, 20202328

Compound: Ceftiofur
